PMC6870463-Table 7.xlsx-Family H No LPS-Untreated BMDMs IRF6
Homo sapiens, Enrichr library Rummagene transcription factors

Study: PMC6870463
Set type: gene sets mined from supplementary tables of open-access papers
Resource: https://rummagene.com/

Genes (798):
A4GALT, ABAT, ABCA1, ABCG2, ABLIM1, ABTB2, ABTB3, ACACB, ACAN, ACBD5, ACKR3, ACOD1, ADAM12, ADAMDEC1, ADAMTS1, ADAMTS14, ADAMTS6, ADAMTSL3, ADCY2, ADGRG1, ADO, ADRA1B, ADRA2A, ADTRP, AGBL4,
AGTR1, AHR, AIFM2, AK5, AKR1D1, ALAD, ALDH18A1, ALDH1L2, ALDH3B1, ALDH9A1, ALDOB, ALKAL2, ANGPT1, ANGPTL4, ANKRD2, ANKRD39, ANKRD44, ANPEP, ANXA8, ANXA8L1, AOX1, APELA, ARHGAP15, ARHGAP20, ARHGDIG,
ARHGEF33, ARHGEF37, ARHGEF4, ARHGEF9, ARL14, ARMC9, ARSI, ASAP3, ASB9, ASPN, ASXL3, ATP10A, ATP2B2, ATP6V0A4, ATP9A, ATRNL1, AVPR2, B3GLCT, B3GNT5, B3GNT7, B4GALNT3, BAALC, BATF3, BBOX1, BCAN,
BCL11A, BEAN1, BMF, BMP4, BMP6, BMP8A, BMP8B, BMPER, BOC, BORCS8-MEF2B, BPI, BRICD5, BTBD19, BTC, C1QTNF3, C1QTNF6, C1R, C1S, C3, C3AR1, C7, CA12, CA14, CAB39L, CACNA2D1,
CACNA2D2, CACNG7, CADPS, CALCA, CALN1, CAMK1D, CAMKK1, CAPN5, CAPN6, CBX7, CCBE1, CCK, CCL20, CCL5, CCN5, CD109, CD180, CD200R1, CD200R1L, CD28, CD72, CD83, CD9, CDH1, CDH19,
CDH3, CDH7, CDK15, CDKN2A, CDO1, CEMIP, CENPV, CEP85, CERCAM, CFAP58, CGREF1, CHAC1, CHAD, CHADL, CHGA, CHL1, CHMP4C, CHODL, CHRDL2, CHRNB2, CHST2, CHSY3, CLEC3A, CLEC5A, CLRN3,
CMPK2, CMTM3, CNMD, CNTN4, COBLL1, COCH, COL10A1, COL11A1, COL13A1, COL15A1, COL22A1, COL24A1, COL27A1, COL8A1, COL9A1, COL9A2, COL9A3, COMP, CPLX2, CPM, CPQ, CRACD, CREB1, CREG2, CRISPLD1,
CRISPLD2, CRYBA1, CSF3, CSGALNACT1, CST7, CTNNA2, CTNNBIP1, CTNND2, CX3CR1, CXCR4, CYBRD1, CYFIP2, CYP1B1, CYP26B1, CYP27A1, CYP4V2, CYSLTR2, CYTL1, DAPP1, DCBLD2, DDIT3, DDIT4, DDO, DDX52, DENND11,
DENND2A, DENND2D, DENND5B, DGAT2, DHDH, DHRS3, DISP3, DMD, DOCK3, DOK7, DPEP1, DPP10, DRC8, DUSP1, DUSP15, DYNLRB2, ECM1, EFCAB10, EGFL6, EGFLAM, EGR1, EGR2, EMB, EMID1, ENC1,
ENPEP, ENPP1, ENPP3, ENTREP1, EOGT, EPB41L5, EPDR1, EPGN, EPHA3, EPHX1, EPSTI1, EPYC, ESR1, ETHE1, EVA1C, EXTL1, F13A1, FAAH, FABP4, FABP5, FABP5P3, FADS1, FAM110A, FAM110B, FAM110D,
FAM167A, FAM20A, FAM237A, FAM81A, FBLIM1, FBP1, FBXL2, FCHO1, FEZ1, FGD4, FGF10, FGFRL1, FGL1, FHL5, FKBP1A, FKBP1C, FLI1, FNDC5, FOS, FOSL2, FRAS1, FRZB, FST, FZD9, G0S2,
GABRA4, GAL3ST1, GALNT14, GALNT18, GCH1, GCHFR, GCOM1, GFPT2, GHRL, GJA1, GJB1, GJC2, GLI2, GLI3, GLT1D1, GLUL, GM2A, GNG4, GPC4, GPER1, GPR141, GPR18, GPR183, GPR27, GPR34,
GPT2, GPX4, GREM1, GRID2, GRIN3A, GRIP2, GSC, HAL, HAND2, HAPLN1, HAPLN3, HAS2, HAVCR1, HCN1, HDHD5, HECW2, HEY1, HGF, HLF, HMCES, HMGN1, HOXD8, HOXD9, HPGD, HPGDS,
HPS5, HS3ST1, HS3ST5, HS6ST2, HSPB8, HSPG2, HTR1D, HTR2B, HTR7, HUNK, IBSP, ICOSLG, ID4, IFTAP, IGFBP2, IGFBP7, IGSF11, IGSF6, IHH, IL13RA2, IL17D, IL18BP, IL18R1, IL1B, IL4,
IL6, IL6R, IMPA2, INPP5D, IPCEF1, IRF1, IRX3, IRX5, IRX6, ITGA4, ITGA7, ITIH5, ITIH6, ITM2C, JAG1, JAM3, JMJD7-PLA2G4B, JPH1, JPH3, KALRN, KANK1, KCNA3, KCNE2, KCNG2, KCNK12,
KCNK13, KCNK2, KCNK5, KCNMB1, KIAA0408, KIAA0513, KIAA1755, KLHL14, KSR1, KYNU, LAMA4, LAMA5, LAMP5, LAMTOR5, LANCL3, LCAT, LDHD, LGALS2, LGI2, LHFPL5, LIF, LIFR, LIMCH1, LIMD2, LIN7A,
LINGO1, LIPG, LMNA, LOXL2, LOXL3, LPAR4, LPAR5, LRAT, LRP11, LRRC17, LRRTM2, LTBP1, LTBP2, LTK, LUM, LY86, LY96, LYZ, LZTFL1, MACROH2A2, MAMDC2, MAP10, MAP3K21, MAP3K5, MAPKAPK3,
MARCKSL1, MAT1A, MATCAP1, MATN1, MBOAT2, MCTP1, MDFI, MEF2B, MEOX2, MEP1A, METTL27, MFAP3L, MGP, MGST1, MID1, MINPP1, MLKL, MLPH, MLXIPL, MMD2, MME, MMEL1, MMP7, MMP9, MMRN2,
MOB3B, MPC1, MPEG1, MPP7, MPZL2, MRPL43, MSMB, MTERF1, MTHFS, MYL1, MYL12A, MYL12B, MYO5A, MYO7A, MYZAP, NAV3, NCF4, NDUFAF8, NELL1, NEXN, NGEF, NHERF2, NIPAL1, NLGN3, NME5,
NMRAL1, NOS2, NOX3, NOXA1, NOXO1, NPAS2, NPR3, NPY2R, NQO1, NR4A3, NRARP, NRCAM, NRIP3, NRN1, NSMF, NUGGC, NUP35, NXNL1, OASL, ODF2L, OLFML3, OMD, OPA3, OPRL1, OSGIN1,
OSR1, OSTN, OTOS, OTULINL, PACC1, PACS1, PADI3, PAG1, PALM, PALM2AKAP2, PAMR1, PAPSS2, PARVG, PAX6, PCOLCE2, PCP4, PCSK1, PCTP, PDE4DIP, PDE6H, PDGFA, PDGFD, PDPN, PDZD2, PELI2,
PHACTR1, PHGDH, PI16, PIEZO2, PINLYP, PJVK, PKDCC, PKIB, PLA1A, PLA2G10, PLA2G4B, PLCB2, PLEKHO1, PLIN1, PLPPR1, PLPPR5, PLSCR1, PLTP, PLVAP, PLXNB1, PMP2, POLR2M, POSTN, POU4F1, PPP1R14C,
PPP1R16B, PPP1R17, PPP1R27, PPP1R3B, PPP1R3G, PRCP, PRDM10, PRICKLE1, PRIMA1, PRKCA, PRKG2, PRLH, PRMT8, PRODH, PROK2, PRR16, PRRX1, PRXL2A, PSD3, PSPH, PTGER3, PTGER4, PTGFR, PTPN5, PTPN6,
PTPRK, PTPRM, PXDN, PXYLP1, RALGPS1, RALY, RARRES2, RASD2, RASL11B, RBP4, REEP6, RELN, RELT, RERG, RFLNA, RFTN2, RGCC, RGS18, RHBDF1, RHOU, RHPN1, RNF144A, RNF19B, RNF2, RPS6KA1,
RSPO3, RSPO4, RUBCNL, S100A8, S100B, SAMD9L, SAPCD2, SBSPON, SCARF1, SCG3, SCG5, SDC4, SDK2, SDSL, SEC14L5, SELENOH, SELENOP, SEMA3A, SEMA3B, SEMA4D, SEMA5B, SEMA6D, SEMA7A, SERINC2, SERPINF2,
SERPINI1, SESN1, SESN3, SGCA, SGCG, SGO2, SH2D1B, SH2D4A, SH3BGRL2, SH3RF2, SH3YL1, SHISA2, SHISA9, SHPK, SHROOM3, SIGLEC15, SIPA1L2, SIX2, SKA1, SLA, SLC10A4, SLC12A2, SLC12A5, SLC13A5, SLC16A9,
SLC1A1, SLC1A2, SLC1A6, SLC22A16, SLC22A2, SLC25A4, SLC27A6, SLC38A3, SLC39A14, SLC39A8, SLC40A1, SLC47A1, SLC47A2, SLC60A1, SLC6A13, SLC6A2, SLC7A1, SLC7A11, SLCO4C1, SLIT2, SLN, SMG8, SMIM5, SMOC2, SMOX,
SMYD1, SNCA, SNCB, SNORC, SNX10, SNX20, SOBP, SOCS3, SOD3, SORBS2, SORCS1, SOX5, SOX6, SOX8, SOX9, SPA17, SPATA4, SPDEF, SPDL1, SPINK2, SPNS3, SPON2, SPRY1, SPRY2, SRC,
SRSF2, SSBP2, SSH2, SSTR2, ST14, ST3GAL1, ST3GAL5, STARD13, STC2, STEAP2, STEAP4, STK32C, STON1, STON1-GTF2A1L, STRBP, STX11, SUSD1, SUSD5, SVOPL, SYK, SYT10, SYT8, TAF4B, TAFA2, TAL2,
TBC1D8, TBC1D9, TBX3, TCIM, TENT5D, TFPI2, TGM2, TGM4, THBD, THBS1, THBS2, THSD4, THSD7A, TINAGL1, TIPE1, TIPE3, TLR7, TM9SF3, TMEM139, TMEM233, TMEM237, TMEM273, TMEM37, TMEM45A, TMEM47,
TMEM61, TMEM74, TMEM9, TMPO, TNFAIP6, TNFRSF11B, TNFRSF14, TNFRSF19, TNFRSF1B, TNFSF15, TNNT3, TOR1B, TP53TG5, TPPP, TRAM1, TRANK1, TRIM36, TRPM1, TRPV4, TSNAX, TSPAN15, TSPAN32, TTYH3, TUBB1, TUSC3,
UACA, UGP2, VAT1L, VNN1, VSIG4, VSIR, VSNL1, WDFY2, WFIKKN2, WHR1, WNK4, WNT16, WNT4, WNT5B, XKR6, YPEL1, ZBTB16, ZC3H12D, ZDHHC2, ZNF385B, ZNF488, ZNF692, ZPLD1
